Organism: Homo sapiens
Source: ChEA3 tissue library, skin
Content: genes co-expressed with the factor in samples of this tissue

Co-expressed genes (300):
POU4F1, HEY1, BARHL2, CDX2, E2F6P4, HMX1, ZNF768, NKX2-5, RHOXF1P3, AMOT, RADX, MNX1, HOXD13, RP6-24A23.6, CRYGD, SPDYC, RPS2, PRDM13, ZNF703, IRS4, HOXB9, CSNK1E, PDX1, GATA4, RP11-345F18.1,
SHISA8, GBX1, FOXRED2, ESX1, ALKAL1, NUP62CL, SPINK2, UTS2R, ZNF503, DHFR, RPRM, RPS4X, CDT1, RHOXF1P1, RPL39, CDC25A, EMD, SMIM45, NKX3-2, FOXC1, SLAIN1, TAS2R2, EXO1, PARP1, CDC7,
P2RX2, ABCC8, CYP4F32P, CBY2, PDIA2, RAC3, ZCCHC12, IGLVIVOR22-1, C1orf35, BCOR, MAZ, NTMT2, HAND1, HOXA5, DUSP9, HMGN1, CSPG5, PDXP, LRFN1, USP1, HES4, MYBL2, RNF138, GSTM3P1, ATP6V0E2,
MRPL37, GPC5, CALCB, EEF1G, BEX2, PPP1R8, RASGEF1C, RBBP7, NKX2-3, EMX1, SCML1, SOWAHA, PRR14, RNF40, CLEC4F, CIMAP1D, GPR27, CRHR1, PYCR2, ATF4, ASB12, AGBL5, RBM11, RPL29, C19orf81,
RIPPLY2, CKB, GDI1, MDK, EPHA7, H1-0, C1QL4, URAD, MIEF1, TMUB1, FUZ, RBBP4, PVALB, TOMM20, ARF1, ISYNA1, RPA2, NKX2-2, HDAC1, NT5C3B, KCNJ4, RP13-346H10.2, SNAP91, COQ8A, AK2,
RFC5, GLA, ANKRD34B, HIRIP3, NUP133, VARS2, RPL36A, DDN, GLO1, RPL4, RFC2, YARS1, HPCAL4, CDK16, NKX2-4, NT5C1A, BP-2171C21.4, PNMA8A, PRMT6, RPRD1A, FAM50A, SESN2, FBXL21P, TSC22D3, DIPK1B,
MST1, LIG1, C2orf72, RPSA, PAGR1, KHK, DTL, GSC, ADCK2, HBQ1, TMEM106C, PLS3, TAF5L, RP11-577H5.5, GRK6, LIN9, CALY, C8orf33, NUP210, PCSK1N, DMRT3, PAGE4, PMAIP1, AP000936.1, PYGL,
FLT4, FEN1, AC254560.1, MZT1, ART5, H2BW1, MANEAL, TIMCC, ATPAF1, PODXL2, DEAF1, RP11-415I12.2, E2F1, PAN2, HOXD10, MPI, NRGN, MMD2, SULT4A1, RPL8, SEPHS2, RPL7A, CDKN2A, NAA10, SRSF9,
PNCK, CDCA5, PRPS1, RRM2P3, RPS10, RPS15, AAMP, GPRASP2, DOCK3, B4GAT1, SMC1A, TLX3, EEF2, CEBPG, HIC2, ADAM11, ADAMTS13, RP11-423H2.1, KLHL14, CCDC117, RNASEH2A, FANCI, PHGDH, NCAPG2, TIMM17B,
SDE2, PRSS30P, RPL3, NKRF, ECEL1, TRMT2A, SMTNL2, SLC37A4, ZCCHC3, EIF4EBP1, HAPLN2, CLPSL2, RP11-676B18.2, HELT, ABCA3, ASF1B, MAPK8IP2, DHX30, DONSON, ZNF853, ADRA2C, DCLRE1B, RPL18, FBL, TMEM9,
HPRT1, RLN2, PYGO2, WDR6, DUS1L, SGSM3, MRPL12, USP21, PRCC, MIF, TNMD, SIX2, SNRPB, IFT27, CDC45, COX5A, RPS9, CDK4, DCTPP1, KHDRBS1, PCNA, PPP4C, RHEB, BEX4, PNMT,
MCM7, DCLRE1A, MYO3A, PHF6, AIFM1, HTATSF1, RECQL4, RPS7, UBL4A, HOXC4, KIAA1191, ENHO, MCM2, SERBP1, APH1A, CD2BP2, MRPS2, MRPS26, INO80E, SF3B6, NEFM, TBC1D10B, FAM3A, MST1P2, HDHD5

Transcription factor: LBX1 (ladybird homeobox 1)
